Organism: Caenorhabditis elegans
Source: Alliance of Genome Resources disease annotations
Evidence codes: IEA electronic annotation

Associated genes (2):
- mlc-1 (Myosin regulatory light chain 1): implicated via orthology, IEA based on MYL11 (Hsa)
- mlc-2 (Myosin regulatory light chain 2): implicated via orthology, IEA based on MYL11 (Hsa)

Disease: distal arthrogryposis type 1C
A distal arthrogryposis type 1 characterized by congenital contractures, scoliosis, and short stature that has material basis in heterozygous or homozygous mutation in the MYLPF gene on chromosome 16p11.2.
Identifier: DOID:0112190
Synonyms: DA1C
Parent terms: is a autosomal genetic disease; is a distal arthrogryposis type 1
